Gene set: PMC7893038-41598 2021 83450 MOESM3 ESM.xlsx-DBP Average TRANS-GENE DBP
Species: Homo sapiens
Database: Enrichr library Rummagene transcription factors
Study: PMC7893038
Set type: gene sets mined from supplementary tables of open-access papers
Resource: https://rummagene.com/

Genes (40):
- AIG1 (androgen induced 1)
- CDH13 (cadherin 13)
- RDH10 (retinol dehydrogenase 10)
- PAPPA2 (pappalysin 2)
- IGFBP3 (insulin like growth factor binding protein 3)
- FBN1 (fibrillin 1)
- NOX4 (NADPH oxidase 4)
- NEURL3 (neuralized E3 ubiquitin protein ligase 3)
- CEP164 (centrosomal protein 164)
- COLEC11 (collectin subfamily member 11)
- FNDC1 (fibronectin type III domain containing 1)
- PIK3CG (phosphatidylinositol-4,5-bisphosphate 3-kinase catalytic subunit gamma)
- SLC14A2 (solute carrier family 14 member 2)
- TCF7L1 (transcription factor 7 like 1)
- SLX4IP (SLX4 interacting protein)
- ESR1 (estrogen receptor 1)
- MEIS1 (Meis homeobox 1)
- LDAH (lipid droplet associated hydrolase)
- H2AC4 (H2A clustered histone 4)
- FHL3 (four and a half LIM domains 3)
- SLC24A3 (solute carrier family 24 member 3)
- THSD4 (thrombospondin type 1 domain containing 4)
- BNC2 (basonuclin zinc finger protein 2)
- KIAA1755 (KIAA1755)
- MYO1E (myosin IE)
- TCF7L2 (transcription factor 7 like 2)
- FOXD1 (forkhead box D1)
- HSF2 (heat shock transcription factor 2)
- TNRC6B (trinucleotide repeat containing adaptor 6B)
- ELL (elongation factor for RNA polymerase II)
- RNF122 (ring finger protein 122)
- CHIC2 (cysteine rich hydrophobic domain 2)
- H2AC8 (H2A clustered histone 8)
- ULK4 (unc-51 like kinase 4)
- MN1 (MN1 proto-oncogene, transcriptional regulator)
- HDAC9 (histone deacetylase 9)
- CDK6 (cyclin dependent kinase 6)
- ACE (angiotensin I converting enzyme)
- LCA5L (lebercilin LCA5 like)
- MYH6 (myosin heavy chain 6)
